Organism: Homo sapiens
Source: Gene Ontology annotations
Aspect: molecular function
Evidence codes: EXP inferred from experiment; IEA electronic annotation

Genes annotated directly (1):
- TGM2 (transglutaminase 2): enables, EXP PMID:30867594; IEA

GO term: peptide serotonyltransferase activity
Catalysis of the reaction: L-glutaminyl-[protein] + serotonin = 5-serotonyl-L-glutamyl-[protein] + NH4+.
Identifier: GO:0120294
Parent terms: is a acyltransferase activity, transferring groups other than amino-acyl groups
Child terms with annotated genes: histone serotonyltransferase activity (1)
